MP:0001004 abnormal retinal photoreceptor morphology
Mus musculus, Enrichr library MGI Mammalian Phenotype 2017

Set type: genes associated with a phenotype

Genes (30):
Nr2e3 Sdccag8 Tyr Man2b1 Rho Lrat Sirt1 Tulp1 Atp1b2 Mpp4 Whrn Ush2a Stra6 Cfh Prph2 Lamb2 Fam161a THUMPD3-AS1 C1qtnf5 Arl6 Crb1 Rp1 Crx Cdkn1b Bbs1
Mitf Rs1 Vldlr Rp2 Cdkn2a
